Curated Gene Ontology annotations of one organism
Evidence codes: EXP inferred from experiment

cytoplasm (cellular component, GO:0005737)
- tpa (Taurine--pyruvate aminotransferase): located in, EXP PMID:11082195

L-alanine dehydrogenase (NAD+) activity (molecular function, GO:0000286)
- ald (Alanine dehydrogenase): enables, EXP PMID:11041346

beta-alanine:pyruvate transaminase activity (molecular function, GO:0016223)
- tpa: enables, EXP PMID:11082195

taurine:pyruvate transaminase activity (molecular function, GO:0031299)
- tpa: enables, EXP PMID:11082195

Organism: Bilophila wadsworthia
